Organism: Homo sapiens
Source: ChEA3 tissue library, hematopoietic
Content: genes co-expressed with the factor in samples of this tissue

Co-expressed genes (300):
IL17F RP11-39H3.1 TMEM116 AC016727.3 RP11-201O14.1 RP4-581F12.1 AP000949.1 RFPL3 RPS2P41 RP11-376N17.4 RP11-815J4.6 RP11-491H9.3 CTD-2522E6.4 DDX55P1 TGFB3 NDST2 SLC30A10 AC114783.1 ZDHHC1 IGBP1P5 RP11-57C19.6 ZCWPW1 HNRNPA1L2 AL135791.1 SUMO2P10
PAOX JKAMPP1 GSAP CTC-448F2.6 SUMO2P1 RP11-210N13.1 H2AZP3 RP11-56B16.1 IGHV7-81 BRPF1 RP11-302F12.1 RP11-95J11.1 ERCC8 SPATA21 GAS2L2 ZNF385D SPATS2 PCDHGB8P AP000580.1 DCC ZNF705A RP3-428A13.1 ZKSCAN1 NR1I3 RP11-216L13.16
ACTN4P1 PHF12 ZNF736P2Y SLF2 EPHX4 BPHL ERI1 PLXNA3 RP11-325O24.1 TMPRSS9 RP11-468H14.1 LIMK1 SRIP2 PNLIPRP1 IYD TTPAL ZNF431 RAP2A AP3B2 ZNF713 SLC14A2 ZNF444 SRIP3 PCBD2 FBXO48
FOXK1 AGER RPS28P1 ERBB2 SPIRE2 KLHL26 LRWD1 COL9A1 TMPRSS15 FBXL8 RP11-1281K21.9 CTD-2560C21.1 ACOXL GTF2IRD2 STAG3L4 PPARG RP11-402P6.15 SSTR2 SKINT1L RPS3AP40 SUDS3 HSD17B1 TULP4 SULT2A1 KIF6
C2orf92 RP13-77O11.12 IGLJ5 QPCTL RP1-85D24.1 GNAQP1 ACTRT2 MTND4LP20 KRTAP10-13P RP1-85D24.2 VN1R28P AC093084.1 CIBAR2 MAGEA10 RP11-753C18.8 YPEL5 RP11-366M4.18 RP11-402P6.9 RP1-85D24.3 RP11-448K10.1 ABCB5 LARP7P4 RP11-848G14.2 NIM1K RAB11FIP4
OR8D2 ZC3H6 SLC27A1 TMEM145 FAUP2 RP9P STAG3L5P ANXA13 CTC-479C5.12 OR5BN2P RP11-195C7.3 TNK2 RP11-156F23.2 ZNF385C ABCA8 HMGB1P39 HOMER2 KLK8 VSTM4 AP001425.14 TRDN STMND1 RP11-241F15.5 TMPRSS7 LTBP3
HAMP RP11-710E1.1 TCF23 FAM201B ITPRID1 LSM12P1 PEX26 HTN1 SHISAL2A BICRA NDUFB9P1 RP6-159A1.2 SLC46A1 NOS2P3 GLUD2 DSG3 PDE4C RP5-961K14.2 HOXD11 RBMXP2 TRMT61B AP4M1 ECHDC2 MRE11P1 GATAD1
POU5F1P7 PDE6A BNIP3P28 SYP SH2D3A FAM47E FRMPD3 HAP1 TSPAN10 GGNBP2 SUN1 PLPP2 CLK1 ZC3H12D FAM3A FBXO15 ADGRG2 RP11-1305N21.3 USHBP1 DOCK8-AS1 AOX1 PLA2G2D KIR3DX1 POM121L4P STOML1
SCRG1 SCUBE3 SLC35E4 GREB1 FAAP20 PBLD TFAP4 CCDC140 TMEM266 LRRC34P1 ITIH5 RHPN2 SLC36A2 ZNF556 FBXO27 C2orf15 ONECUT3 MACROD2 RARB NUP42 PLEKHH1 NSUN5P1 BHMT ZNF843 CCDC157
ASB16 IGHVII-30-43 ZNF322 DENND2C PLEKHM1 SYT17 AC110926.4 ZNF284 RP11-1016B18.1 ACBD7 AKAP7 TPD52L1 PIGFP1 LINC02914 NBEA CAMK2B CICP27 RP11-680E19.1 SAP25 CDADC1 MTNAP1 APELA RP11-41L14.1 PPP2R3B HSD11B1L
MYH7B ADAM29 SPTLC3 RP11-241F15.10 TTYH1 PRKN GRAMD4P3 EVI5L AP4S1 RABEP2 ANKRD20A17P GATD1 DISP2 MTND4P30 PTPN14 SLC1A6 HGSNAT KLF2P4 CPAMD8 RP11-44D5.1 GLB1L3 EPN1 SEC14L6 TSPY13P AC156455.2
SRARP TIPE3 SPATA31C1 SERPINA10 DRAXIN TACC2 RCC2P1 LAP3P2 RP11-511B7.1 RP11-718B12.1 DLGAP2 PTPN3 FRG1KP GP2 OR4A14P AL365202.1 MTCYBP7 MAP3K14 PLA2R1 RP11-88L20.1 TSPYL3 TMEM134 NALCN TPH2 RPS6KL1

Transcription factor: FLYWCH1 (FLYWCH-type zinc finger 1)
